vegetative growth: decreased (D-glucose)
Saccharomyces cerevisiae S288C, Saccharomyces Genome Database phenotype annotations

Parent terms: is a vegetative growth: decreased

Genes whose perturbation gives this phenotype (1):
- PGS1 (CDP-diacylglycerol--glycerol-3-phosphate 3-phosphatidyltransferase): null, classical genetics PMID:9545322
